# Hypospadias

Organism: Homo sapiens
Source: DisGeNET, curated associations
Class: Congenital Abnormality

Associated genes (5):
- DGKK (diacylglycerol kinase kappa): score 0.47; CTD; 2 papers
- HSD3B2 (hydroxy-delta-5-steroid dehydrogenase, 3 beta- and steroid delta-isomerase 2): score 0.42; CTD; 1 papers
- MAMLD1 (mastermind like domain containing 1): score 0.40; CTD; 1 papers
- ATF3 (activating transcription factor 3): score 0.37; CTD; 1 papers
- HHIP (hedgehog interacting protein): score 0.30; CTD; 1 papers

UMLS: C0848558
